Organism: Candida dubliniensis CD36
Source: Gene Ontology annotations
Aspect: biological process
Evidence codes: IEA electronic annotation

Genes annotated directly (1):
- RRP6 (exosome component 3'-5' exonuclease): acts upstream of or within, IEA

GO term: nuclear polyadenylation-dependent ncRNA catabolic process
The chemical reactions and pathways occurring in the nucleus and resulting in the breakdown of a noncoding RNA (ncRNA) molecule, initiated by the enzymatic addition of a sequence of adenylyl residues (polyadenylation) at the 3' end the target ncRNA.
Identifier: GO:0071046
Parent terms: is a nuclear RNA surveillance
